HP_ABNORMAL_DISTAL_TOE_PHALANX_MORPHOLOGY
Homo sapiens, MSigDB 2026.2.Hs, Human Phenotype Ontology

Abnormal distal toe phalanx morphology

Exact source: HP:0010182

Members (31):
NR4A2, TRPV4, HOXD13, NOG, PIGF, ZMPSTE24, TWIST1, CANT1, LMNA, EOGT, HS2ST1, ARID1B, MAP3K20, HOXA13, KCNN3, VAC14, ROR2, TBX5, ARSL, FGFR1, GPC4, CTSC, FGFR2, RETREG1, KCNH1,
RIPK4, TBR1, MED25, FGFR3, PTHLH, FIG4
